# Classical Lewy body

Organism: Homo sapiens
Source: Enrichr library Jensen COMPARTMENTS
Set type: proteins located in a subcellular compartment
Resource: http://compartments.jensenlab.org/

Genes (11):
GBA1 SMUG1 CLU SNCA LRRK2 MT-ND2 CYP2D6 TGOLN2 SNCAIP RTN4R PRKN
